Relations of Homo sapiens RAP1GDS1 in MSigDB transcription factor motif sets, through Pathway Commons

RAP1GDS1 has its expression controlled by CREB1; GTF3A; MAZ; MTF1; POU3F1; SP1.